Gene list: GOMF_DOUBLE_STRANDED_RNA_ADENOSINE_DEAMINASE_ACTIVITY
Species: Homo sapiens
Database: MSigDB 2026.2.Hs, GO molecular function
Description: double-stranded RNA adenosine deaminase activity
Exact source: GO:0003726

Members (5):
- ADAD2 (adenosine deaminase domain containing 2)
- ADAD1 (adenosine deaminase domain containing 1)
- ZBP1 (Z-DNA binding protein 1)
- ADARB1 (adenosine deaminase RNA specific B1)
- ADAR (adenosine deaminase RNA specific)
